Cranio osteoarthropathy
Homo sapiens, Enrichr library Rare Diseases AutoRIF Gene Lists

Set type: genes associated with a disease
Resource: https://amp.pharm.mssm.edu/geneshot/

Genes (54):
- ABO (ABO, alpha 1-3-N-acetylgalactosaminyltransferase and alpha 1-3-galactosyltransferase)
- ADM (adrenomedullin)
- ASL (argininosuccinate lyase)
- BAD (BCL2 associated agonist of cell death)
- BCR (BCR activator of RhoGEF and GTPase)
- CD1A (CD1a molecule)
- CD200 (CD200 molecule)
- CD200R1 (CD200 receptor 1)
- CD34 (CD34 molecule)
- CRP (C-reactive protein)
- DCN (decorin)
- DKK1 (dickkopf Wnt signaling pathway inhibitor 1)
- DR1 (down-regulator of transcription 1)
- EGF (epidermal growth factor)
- EGFR (epidermal growth factor receptor)
- GAN (gigaxonin)
- GHRH (growth hormone releasing hormone)
- GLA (galactosidase alpha)
- HLA-A (major histocompatibility complex, class I, A)
- HP (haptoglobin)
- HPGD (15-hydroxyprostaglandin dehydrogenase)
- HPGDS (hematopoietic prostaglandin D synthase)
- ICAM1 (intercellular adhesion molecule 1)
- IL1RN (interleukin 1 receptor antagonist)
- ITCH (itchy E3 ubiquitin protein ligase)
- JAK2 (Janus kinase 2)
- KIT (KIT proto-oncogene, receptor tyrosine kinase)
- KL (klotho)
- LAT (linker for activation of T cells)
- LEPR (leptin receptor)
- LRP5 (LDL receptor related protein 5)
- MAL (mal, T cell differentiation protein (MAL blood group))
- NODAL (nodal growth differentiation factor)
- OAT (ornithine aminotransferase)
- OSCAR (osteoclast associated Ig-like receptor)
- PAM (peptidylglycine alpha-amidating monooxygenase)
- PDGFRB (platelet derived growth factor receptor beta)
- PIGA (phosphatidylinositol glycan anchor biosynthesis class A)
- POLE (DNA polymerase epsilon, catalytic subunit)
- POMC (proopiomelanocortin)
- PTGS2 (prostaglandin-endoperoxide synthase 2)
- REN (renin)
- SLCO2A1 (solute carrier organic anion transporter family member 2A1)
- SLCO2B1 (solute carrier organic anion transporter family member 2B1)
- SOST (sclerostin)
- SRM (spermidine synthase)
- TANK (TRAF family member associated NFKB activator)
- TG (thyroglobulin)
- TGFB1 (transforming growth factor beta 1)
- TNFSF11 (TNF superfamily member 11)
- TNN (tenascin N)
- TTPA (alpha tocopherol transfer protein)
- VEGFA (vascular endothelial growth factor A)
- VWF (von Willebrand factor)
